# negative regulation of GTP cyclohydrolase I activity (GO:0043105)

Organism: Homo sapiens
Source: miEAA, GO Annotations indirect mature

microRNAs (1):
hsa-miR-92a-3p
